BARX1 (BARX homeobox 1)
Homo sapiens, ChEA3 tissue library, breast

Content: genes co-expressed with the factor in samples of this tissue

Co-expressed genes (300):
ARL14EPL, EN1, RSPO4, AC093162.3, RP11-295P9.13, AARD, TBX1, FRMD4A, CTD-2287O16.3, MGAM, ACAN, SCX, HSD3B1, CTA-313A17.2, AK2P2, OR5H5P, SAMD11P1, AC016292.3, MAP3K10, SMTN, RP11-1017G21.3, ZNF469, RPL26P30, CCDC166, RP11-689J19.1,
UBE2HP1, VTI1BP4, RP11-555K2.1, RP11-1394O16.1, EXTL1, SAMD4B, PLEKHN1, FBXO17, BOP1, CBX3P5, CIMAP1B, POLHP1, CALML5, DCAF13P1, SEPTIN5, MORC2, FBN3, TCF7L1, SUPT5H, GPRIN2, RPL7P21, PCDHB10, MIIP, RP11-419C5.3, PRSS33,
RB1CC1, AQP4, OR1AC1P, HAPLN3, FAM25G, OBSCN, UCMA, AC007899.3, OR52N1, NUMBL, SLC25A51P3, GCNT1P1, TOP3B, RP13-638C3.6, BMS1P22, CTB-31C7.3, MTND5P13, MAGED4B, HSF1, OLFM2, ACTN4, CHD7, MEX3A, ODAD2P1, CDK18,
TPRKBP2, GUCY1A1, TUB, HNRNPA1P15, COL11A2, BNIP3P42, DIRAS1, CALCB, KRT8P25, S100A1, CAMK1D, SEPTIN3, PLOD1, IGHVII-1-1, RP11-345I18.4, MXRA5Y, PTP4A3, RP6-24A23.6, DRD4, LSM12, IRS4, JPH2, NRBP2, TYMP, OR7E136P,
OPLAH, CRYGD, DMPK, RP13-492C18.2, SCRIB, TRABD, TP53BP2, ADGRB1, ASAP3, TM4SF1, RP11-490G8.1, GOT1L1, MYBPH, SMO, ZNF285BP, ATG12, RP11-927P21.4, DDX11, ARHGEF10L, FGD1, RP11-90P5.1, MFGE8, MDFI, RPL17P19, GLI4,
SOX4, CDC42EP1, CPSF1, CIB2, RP11-277B15.1, CABIN1, NES, TRIM60P15, ZFP41, RP11-183E24.1, ANKRD27, SETP5, SMARCD3, TBX19, RP3-468K18.5, ASCC2, C16orf96, TGS1, ADAMTS13, KB-67B5.12, PCDHB7, RP1-99E18.2, CCHCR1, MAPK15, SLC38A9,
ARHGEF25, GABRP, GS1-69O6.1, LINGO1, ERHP1, ZNF711, MAP3K6, LRRC14B, CLEC18C, SUMO2P1, USP21, ZNF618, ADAMTSL4, AP000593.5, SH2B2, B4GALNT3, POU4F1, AC007326.12, PLEKHG1, SLX9P1, ARHGEF19, CHI3L1, SLC22A31, RHPN2, EPHB3,
MAGED4, WNT6, SHARPIN, ADGRL3, FAM229A, VDAC1P10, ADGRL1, BANF1P2, LIN28B, WNK2, PI4KAP2, RPS2P52, CHTF18, VEGFA, BGN, EMID1, LMF2, MSLN, ART3, GPX7, PLEKHG4B, TSNARE1, RPL29P19, KIFC2, MROH1,
HOXB6, PARP10, HOXD13, AC006262.11, TTYH1, NXF2, SPEN, SHKBP1, ADM2, FLAD1, VXN, PCSK1N, RP11-374M1.11, ZC3H3, ACTL8, ALX4, CENPF, PGBD5, SYNPR, OLFML2B, VANGL2, AC243945.1, KMT2B, PCDHB2, FAM131C,
ATAD3B, NBPF14, GABRA5, QRICH2, HORMAD1, RNF180, ADCK5, RP11-368J22.2, MTSS2, CTC-461H2.2, BICDL2, MARK2P9, PDE4DIPP4, RP11-219G10.1, ALPL, AMH, LIME1, HEY1, RASD2, LYNX1, RPL14P1, TBKBP1, KRT8P48, PERM1, CLEC18B,
GPAA1, RP11-1277A3.2, BEND4, TTLL4, FAHD2B, SLC9A3, MUC15, PHIP, CPTP, AC073135.2, FNDC10, NCOR1P3, SRRM1, IGHV1-69, PRAME, LRFN1, ANKRD36, COL27A1, TNK2, PCDHB9, PANX2, U91328.2, PAK4, PIN4P1, HAUS7,
NFIX, OGFR, RGMA, AP001052.1, PCDHB5, PML, PKD1P6, RALBP1, COL6A1, PRRC2C, ABHD17AP8, PI4KAP1, CAND2, SLC12A7, GALNT17, SEBOX, PAQR6, MTDH, RP11-536C10.5, HDAC10, PTK7, PEG3, PDLIM7, GPSM1, RP11-703I16.2
